# interleukin-23 receptor complex

Organism: Bos taurus
Source: Gene Ontology annotations
Aspect: cellular component
Evidence codes: IBA biological aspect of ancestor; IEA electronic annotation

A protein complex that binds interleukin-23 and that consists of, at a minimum, a dimeric interleukin and its two receptor subunits as well as optional additional kinase subunits.

Genes annotated directly (2):
- IL12RB1 (interleukin 12 receptor subunit beta 1): part of, IEA
- IL23R (interleukin 23 receptor): part of, IBA; IEA

Identifier: GO:0072536
Synonyms: IL-23 receptor complex
Parent terms: is a plasma membrane signaling receptor complex
